# positive regulation of glycogen biosynthetic process

Organism: Sus scrofa
Source: Gene Ontology annotations
Aspect: biological process
Evidence codes: IBA biological aspect of ancestor; IEA electronic annotation; ISS sequence or structural similarity

Any process that activates or increases the frequency, rate or extent of the chemical reactions and pathways resulting in the formation of glycogen.

Genes annotated directly (3):
- EPM2AIP1 (EPM2A interacting protein 1): involved in, IBA
- IGF1 (insulin like growth factor 1): involved in, ISS
- PTH (parathyroid hormone): involved in, ISS; IEA

Genes annotated directly: involved in, IEA (4):
- INS (insulin)
- IRS2 (insulin receptor substrate 2)
- DYRK2 (dual specificity tyrosine phosphorylation regulated kinase 2)
- IRS1 (insulin receptor substrate 1)

Identifier: GO:0045725
Synonyms: positive regulation of glycogen anabolism; positive regulation of glycogen biosynthesis; positive regulation of glycogen formation; positive regulation of glycogen synthesis; up regulation of glycogen biosynthetic process; up-regulation of glycogen biosynthetic process
Parent terms: is a regulation of glycogen biosynthetic process; is a positive regulation of macromolecule biosynthetic process; is a positive regulation of glycogen metabolic process
Regulates: positively regulates glycogen biosynthetic process
